Organism: Homo sapiens
Source: miEAA, NPInter mature

microRNAs (2):
- hsa-miR-455-3p
- hsa-miR-877-3p

microRNA set: BCDIN3D
